Organism: Homo sapiens
Source: Harmonizome dataset DISEASES Text-mining Gene-Disease Association Evidence Scores 2025
Set type: disease
Association: gene-disease associations from automated text-mining of biomedical literature
Measurement: association by text-mining

Genes (523):
SDC1, MYOM2, LOC102723407, CD38, MYC, CD79A, B2M, NCAM1, PTPRC, PAX5, TUG1, IL6, CCND1, CD19, TP53, BCL2, IRF4, EZH2, CD5, PCSK5, BCL6, ALB, TMC6, TNFRSF8, IGLL5,
CD8A, SLAMF7, TGFB1, STAT3, SPN, MME, CD4, AKT1, CDKN2A, CTNNB1, PIK3CA, PIK3CG, PIK3CD, PIK3CB, NSD2, TNFRSF17, HIF1A, KIT, CD34, IL2, ZEB1, MTOR, PTGDR, AICDA, CR2,
IFNG, TNF, CDH1, NOP2, FGFR3, GPRC5D, PRDM1, CASP3, PTEN, CXCR4, BLACAT1, IL1B, ALK, MAF, MCL1, FN1, CD27, CDKN2B, GAPDH, BCL2L1, PIWIL4, PIWIL1, OIP5, IL11, ABL1,
CDKN1A, CRBN, NRAS, IL4, MMP9, H3-3B, CKS1B, H3-5, H3-4, H3C13, FOXM1, TENT5C, CD68, H3C12, CD274, IL3, CD40, KRAS, CD44, BRAF, AGO2, CD28, IL10, ELAVL1, CD99,
IL6R, HK2, CXCL12, CD1D, MDM2, XBP1, CDH2, DNMT1, BAX, CSF2, SMAD3, ANXA5, FOXD2, WDR5, MMP2, PXDNL, PXDN, EGFR, CDK6, POU2AF1, HNRNPK, SPRY4, CYP4B1, ZNFX1, CSF3,
SOX2, CD79B, DIS3, CD1A, CCND2, TNFSF13B, CCK, JAK2, IL1A, E2F1, NFKB1, KRT7, FUT4, DKK1, YAP1, SYP, SIRT1, CCND3, PTBP1, CD1E, TNFSF11, ABHD11, FCRL5, DNTT, MYD88,
DMTF1, CASP8, SNAI1, ACTB, CD99L2, CRP, PECAM1, TNFRSF9, CD1B, CASP9, KDM1A, YY1, MAFB, HDAC9, PDCD4, CD80, IFNA1, CDK4, ZEB2, KCNQ1, CD33, HLA-G, CD2, AFAP1, SCUBE2,
NOTCH1, ITGB2, DICER1, CD1C, CEL, BCL2L11, RAG2, EP300, SOX4, TINCR, CD22, XPO1, HMGA2, BIRC5, MMUT, CTLA4, FOXP3, FCGR3A, MAGEC1, CD200, HNRNPL, IGF2, PRF1, PARP1, DROSHA,
FGF2, CD81, STAT1, ITGAX, MET, JUN, MYCN, ASB16, IGF1, KRT20, FCGR3B, SP1, ICAM1, TRAF3, BECN1, CD86, SUZ12, SNAI2, TNFRSF11B, ENO2, BCR, PCNA, DNMT3A, CEACAM5, IKZF3,
CCL2, SLAMF1, ABCC1, LATS2, CTRL, ALKBH5, JCHAIN, CD40LG, CCN2, RUNX1, ITGAM, KLF2, E2F3, SMAD2, GATA3, ABCB1, FOXO1, TLR4, FEZF1, GZMB, CD7, IKZF1, CXCL8, IL7, OSM,
MYB, BRD4, ATM, IFNB1, DNMT3B, SMARCA4, YBX1, CCL3, IGF1R, NPM1, ERBB2, JAK1, ILF3, SERBP1, CTAG1B, PIK3C3, SRC, BTK, RAG1, ATG14, FAS, IL17A, CDKN2C, FOXO3, SOCS3,
SERPINE1, POU3F3, COL4A1, EPO, POU5F1, CD247, TIA1, CCNL2, DGCR8, ATG5, RPS3A, REL, HDAC6, CD276, IGF2BP1, XIAP, SOCS1, EPAS1, ANPEP, SPI1, METTL3, SMAD7, SMAD4, LIF, HOXA11,
IFNA2, MAG, MPO, TCF4, HMGB1, MAGEA3, CTCF, LY9, PDCD1, CDKN1B, SRSF1, YTHDF2, BMI1, BIRC3, RUNX2, COMMD3-BMI1, NFKBIA, EGF, PYGO2, HDAC1, KAT2A, TP73, HAVCR2, AGFG1, MAPK3,
WWOX, DAPK1, IL12RB2, KLRK1, AURKA, UCHL1, HRAS, CYLD, TNFRSF4, NSMCE2, XRCC4, IL13, HSP90AB1, KLF5, CDK2, ATG3, NANOG, ATG7, SOX11, TWIST1, CD163, HDAC3, IL18, EDEM3, NFYA,
KLF4, YKT6, STAT6, CR1, IL15, SLC2A1, HSP90AA1, MNDA, IFNA17, DLX6, ITGA4, GPT, XPO5, ULK1, ZBTB12, CREB1, GSK3B, TNFRSF13B, SLC7A5, FBXW7, IL5, USP22, WT1, CCR1, IRF8,
CXCL9, VPS18, HIPK3, TET2, PKM, ETS1, STAU1, GCSAM, MACC1, RCOR1, AR, CDK1, JAG1, AFP, STAT5B, MUC1, EBF1, NUCLEOLIN, PDLIM7, IFNA13, CCNB1, TIMP2, TTC3, TCL1B, SFRP2,
ESR1, EGR1, CEBPB, SMIM10L2A, FLT3, BRCA1, SELL, TNFRSF10B, IFNA8, DDIT3, SDHC, IFNA5, SBF2, NLRP3, SPP1, PMAIP1, FASLG, SFPQ, KMT2A, HOXC11, MMP13, IFNA7, FOXP1, IFNA16, COLGALT2,
IFNA10, IFNA21, IFNA6, IFNA14, TFDP1, RELA, MALT1, EIF4E, IFNA4, SOX10, FOXA1, CCNA2, NOTCH2, ERBB4, ZNF217, TERT, TET1, HDAC2, HGF, AGT, STAT5A, MAPK1, ITGB1, VCAM1, EWSR1,
EHMT2, LASP1, GREM1, KAT2B, CCNE1, PGK1, MPC1, SOX9, CXCL10, SRY, AKT3, PTGS2, TGFBR2, MYH14, WIF1, ROCK1, BGLAP, TCL1A, IL11RA, RAB22A, HOXA13, IDH1, VAMP3, CD9, ARL2,
FBXO10, CSF1, DLGAP1, H2AX, METTL14, MYCL, PDCD1LG2, FOS, CCL5, FAM193B, ITGA5, TCHP, HMGB2, TUBA4B, PTH, TNFSF9, UPF1, SIRT6, RPS6KB1, RHOA, FGF13, ARG1, LIN28A, LAG3, CLTC,
PTCH1, TCF7, CTAG2, TNFSF10, PSMB9, FSCN1, IGLL1, TGFBR1, SYK, SGTB, FCRL4, CXCL11, TBX21, LDHA, CEP70, TRAF6, PIGR, FJX1, IL7R, PREB, ATG12, SLC5A5, MAPK8

Gene set: Plasmacytoma
